Compound: PD232629
Species: Homo sapiens
Database: Probes & Drugs

Targets (7):
- ALDH1A1 (aldehyde dehydrogenase 1 family member A1): biochemical pActivity 4.9
- DDIT3 (DNA damage inducible transcript 3): biochemical pActivity 5.0
- FTL (ferritin light chain): biochemical pActivity 4.8
- HTT (huntingtin): biochemical pActivity 5.5
- MAPT (microtubule associated protein tau): biochemical pActivity 4.75
- RORC (RAR related orphan receptor C): biochemical pActivity 4.7
- STAT3 (signal transducer and activator of transcription 3): cellular pActivity 5.68
